Organism: Homo sapiens
Source: Enrichr library Rummagene kinases
Set type: gene sets mined from supplementary tables of open-access papers
Resource: https://rummagene.com/

Genes (1405):
A1CF, ABCA1, ABCA4, ABCB5, ABCC10, ABHD10, ABTB1, ACAD9, ACADM, ACBD5, ACP3, ACP4, ACTA2, ACTB, ACTG1, ADAM28, ADAM7, ADAMTS10, ADAMTS4, ADAP1, ADAR, ADAT3, ADCY1, ADGRE1, ADGRF1,
ADGRL1, ADGRL4, ADK, ADPRH, ADRA1A, AEBP1, AFMID, AGTPBP1, AHCYL1, AHR, AK5, AKAP8, AKIRIN2, AKT2, ALAD, ALDH16A1, ALDH18A1, ALDH1L1, ALDOB, ALG14, ALG2, ALKBH7, ALOX5, ALYREF, AMH,
AMIGO1, AMOTL2, AMPD1, AMPD2, AMPH, ANKRD24, ANKRD6, ANLN, ANP32B, ANXA11, ANXA7, ANXA9, AP1M1, AP1M2, AP2A1, AP2S1, AP3D1, AP3M1, AP5Z1, APBA3, APLP1, APOBEC2, APOBEC4, APOC1, APOC2,
APOC4, APOE, AQP1, ARHGAP22, ARHGAP31, ARHGAP33, ARHGDIA, ARHGEF1, ARHGEF2, ARL5B, ARMC3, ASAH1, ASB17, ASH1L, ASPSCR1, ASTN1, ATAD1, ATCAY, ATF6, ATG3, ATOH7, ATP1A1, ATP1A2, ATP1A3, ATP1A4,
ATP2C1, ATP5F1D, ATP5PB, ATP5PD, ATP6V1A, ATP6V1B2, ATP6V1G1, ATP8B3, ATR, ATXN7L2, B3GAT2, B9D2, BAAT, BACH2, BAHCC1, BAX, BAZ1B, BCAM, BCAS2, BCAT2, BCKDHA, BCL10, BCL3, BEST2, BFSP2,
BICRA, BIRC5, BLVRA, BLVRB, BMP1, BMP5, BMPER, BMPR1A, BNIP3L, BNIPL, BOC, BRDT, BSG, BST2, BTBD2, BTLA, BYSL, C1QTNF1, CA11, CA14, CABP5, CADM3, CADM4, CALM3, CALR,
CALR3, CAMK2B, CAMK2G, CANT1, CAPNS1, CARD11, CARD14, CASP14, CASQ1, CASQ2, CASR, CBLC, CBX2, CBX3, CBX4, CCAR2, CCDC14, CCDC7, CCL26, CCM2, CCND3, CCSER2, CCT3, CCT6A, CD101,
CD109, CD1D, CD200, CD209, CD300A, CD300C, CD300LF, CD320, CD33, CD37, CD79A, CD80, CD84, CD96, CDC123, CDC14A, CDC34, CDC37, CDC42EP4, CDC7, CDHR1, CDK1, CDK20, CDK3, CDKN2D,
CEACAM1, CEACAM19, CEACAM21, CEACAM3, CEACAM4, CEACAM5, CEACAM6, CEACAM7, CELF3, CEP162, CEP350, CEP55, CEP97, CERS4, CFD, CGA, CGB1, CGB2, CGB3, CGB5, CGB7, CGB8, CGN, CHCHD2, CHCHD2P9,
CHERP, CHMP6, CHRNB2, CHST12, CHST13, CHST3, CIB3, CILK1, CIRBP, CISD1, CKM, CKS1B, CLASRP, CLDN18, CLDN4, CLEC11A, CLEC4G, CLIP2, CLPP, CLPTM1, CNBP, CNFN, CNN2, CNN3, CNOT7,
CNR1, COG1, COL11A1, COL27A1, COL5A3, COMTD1, COP1, COPG1, CORO2A, COX17, COX6B1, COX7A1, COX7A2, COX7A2P2, COXFA4, CPA3, CPNE4, CPT1C, CRB3, CRCP, CREB3L4, CREB5, CREG1, CRISP1, CRISP2,
CRISP3, CRLF1, CRP, CRTC2, CRX, CSDE1, CSF1, CSTF2T, CTNNA3, CTSS, CTXN1, CUBN, CUL2, CUL9, CXCL12, CYGB, CYP2A13, CYP2A6, CYP2A7, CYP2C18, CYP2C19, CYP2C9, CYP2F1, CYP2F2P, CYP2W1,
CYP4F11, CYP4F12, CYP4F2, CYP4F3, DAGLB, DAND5, DAPK3, DARS2, DAZAP1, DBP, DBT, DCAF6, DCXR, DDIT4, DDR2, DDX20, DDX21, DDX43, DDX49, DDX50, DDX56, DEDD2, DHDH, DHPS, DHTKD1,
DIPK1A, DLK2, DLL3, DMPK, DMTN, DMWD, DNAJB4, DNAJC1, DNAJC12, DNAJC25, DNAJC25-GNG10, DNASE2, DNM2, DNTTIP2, DPM3, DPP9, DR1, DRAM2, DRD3, DTX2, DTX3L, DUSP12, DYDC1, DYDC2, DYRK1B,
DZIP3, ECD, ECH1, ECM2, ECPAS, ECSIT, EDEM3, EEF2, EEFSEC, EFNA1, EFNA2, EFNA4, EGFR, EGLN2, EID2, EIF2AK1, EIF3G, EIF3K, EIF4A3, EIF4H, ELANE, ELL, ELMO1, ELN, ELOVL4,
ELP1, ELP3, EML2, EMP3, ENGASE, ENPP4, ENPP5, ENSA, ENTREP3, EPC1, EPDR1, EPOR, ERCC1, ERF, ESCO2, ETFB, EVI5, EVPL, EVX1, EXOC6, EXOSC5, EXTL2, F3, FAM162A, FAM20B,
FARSA, FASLG, FASN, FASTKD4, FBP1, FBP2, FBXO17, FBXO27, FBXO40, FCER1A, FCER2, FCGR2A, FCGR2B, FCGR2C, FDPS, FDXR, FERD3L, FFAR1, FFAR3, FGD3, FGF21, FGF22, FGL1, FIGNL1, FKBP6,
FKBP8, FKRP, FLAD1, FLT3LG, FMO4, FOSB, FOXA3, FPGT, FPGT-TNNI3K, FPR2, FPR3, FSD1, FSTL3, FTL, FUBP1, FUT2, FUT2BP, FXYD1, FXYD7, FZD3, FZD8, GABBR2, GAD2, GADD45G, GALK1,
GALNT12, GALNT17, GAMT, GAP43, GAPDHS, GAS1, GATA2, GATAD2B, GBP1, GBP2, GBP3, GBP5, GCDH, GCM1, GCSAM, GDF10, GET3, GET4, GFI1, GFRA2, GGCT, GGN, GHITM, GIPC3, GKAP1,
GLCCI1, GLUD1, GLUD2, GNA12, GNAI1, GNAI3, GNAT2, GNRH1, GOLGB1, GOLPH3L, GON4L, GP9, GPA33, GPER1, GPI, GPNMB, GPR158, GPR4, GPR42, GPR61, GPRIN2, GPS1, GRB10, GRID1, GRIK5,
GRIN2C, GRIN2D, GRIN3A, GRIN3B, GSAP, GSK3B, GSTA1, GSTA2, GSTA3, GSTA5, GSTM2, GSTM3, GTF2B, GTF2F1, GYG1, H1-10, HABP4, HACD1, HACD2, HAPLN2, HAS1, HAX1, HCN2, HCRTR2, HCST,
HDAC9, HDGF, HDHD3, HECTD2, HECW1, HEG1, HELLS, HGD, HGF, HGS, HHEX, HIF3A, HIP1, HK1, HLTF, HMGCLL1, HMGCS2, HNRNPK, HNRNPL, HOMER3, HOOK2, HOXA11, HOXA13, HOXA3, HOXA5,
HOXA6, HOXA9, HSD17B14, HSD17B7, HSD3B1, HSD3B2, HSDL2, HSH2D, HSP90AB1, HSP90AB3P, HSPA14, HSPB1, HTR1B, HTR7, IARS1, ICA1, ICAM4, ICAM5, IER2, IFI44, IFIT1, IFIT1B, IFIT2, IFNL1, IFNL2,
IFNL3, IFT57, IKZF1, IL20RB, IL6, IL6R, ILF2, IMPG1, INHBA, INMT, INVS, IPMK, IQCB1, IRAK1BP1, IRF2BP1, ISCA1, ISG20L2, ISYNA1, ITGA10, ITGB5, ITGB8, ITIH5, IVNS1ABP, JAZF1, JMJD1C,
JPT1, JTB, KANK2, KASH5, KAT6B, KCNA7, KCNC3, KCNJ10, KCNJ9, KCNK6, KCNN3, KCNQ5, KCTD15, KHDRBS2, KHSRP, KIAA1217, KIF5B, KIFAP3, KIFBP, KIR2DL1, KIR2DL2, KIR2DL3, KIR2DL4, KIR2DL5A, KIR2DL5B,
KIR2DP1, KIR2DS1, KIR2DS2, KIR2DS3, KIR2DS4, KIR2DS5, KIR3DL1, KIR3DL2, KIR3DL3, KIR3DP1, KIR3DS1, KLC4, KLF15, KLF16, KLF2, KLF4, KLHDC9, KLHL7, KLK1, KLK11, KLK12, KLK13, KLK14, KLK15, KLK4,
KLK7, KMT2D, KPNA1, KPTN, KRI1, LAMC2, LAMTOR2, LAMTOR5, LANCL2, LFNG, LGALS3BP, LGALS4, LGI1, LGI4, LGSN, LHB, LHX4, LIMK1, LIN37, LIN7B, LIPA, LIPE, LIPF, LLGL2, LMNA,
LMX1A, LOXL2, LPAR1, LPAR3, LPL, LRFN1, LRFN3, LRG1, LRP3, LRRC1, LRRC18, LRRC25, LRRC39, LRRC58, LRRC7, LSM4, LSM5, LSM7, LSR, LYL1, MACROH2A2, MAD1L1, MAD2L1BP, MAGI2, MAN1A2,
MAN2B1, MAP1S, MAP2K2, MAP3K7, MAPK8, MARK4, MAST1, MAST3, MASTL, MATK, MAU2, MBD3, MBD4, MCM3, MCOLN1, MDH2, MEA1, MED16, MED25, MEOX2, METTL27, MEX3D, MGAT5B, MGLL, MGST3,
MICALL2, MICU1, MIF4GD, MINDY1, MINDY3, MIOS, MKNK2, MLLT1, MME, MMRN2, MNDA, MPC2, MR1, MRI1, MRM2, MRPL12, MRPL14, MRPL2, MRPL24, MRPL3, MRPL32, MRPL34, MRPL38, MRPL4, MRPL54,
MRPL58, MRPL9, MRPS12, MRPS17, MRPS18A, MRPS7, MTMR7, MTO1, MTPAP, MTUS1, MUC1, MUC13, MUC16, MUSK, MYADM, MYBPC2, MYH14, MYL7, MYO1F, MYO3A, MYO9B, MYOC, MYOF, MYOZ1, MYPN,
NACC1, NANS, NAPA, NAPSA, NARF, NAT9, NCAN, NCLN, NCOA4, NDUFA13, NDUFA7, NDUFB4, NDUFB7, NDUFS7, NECTIN2, NEFL, NEFM, NEGR1, NEK11, NES, NEUROD6, NEXN, NFE2L3, NFIC, NFIX,
NFKBIZ, NGF, NHLH1, NHLH2, NINJ1, NIPSNAP2, NIT2, NKX3-1, NME7, NME8, NME9, NMRK2, NOL8, NOS1AP, NOSIP, NOVA2, NPB, NPC1L1, NPHS1, NPL, NPR1, NPTX1, NPVF, NPY4R, NPY4R2,
NR1H2, NR1I2, NR2F6, NRBF2, NRP1, NSUN5, NSUN5P2, NSUN6, NTF4, NUDCD3, NUDT1, NUDT18, NUDT5, NUF2, NUMBL, NUP42, NUP85, NXNL1, NXPH1, OAZ1, OAZ3, ODAD2, OGDHL, OGFRL1, OGN,
OLAH, OLFM2, OLFM3, OMD, OPN4, OPN5, OPTN, ORC3, ORM1, ORM2, OSBPL3, P2RY12, P2RY14, P4HB, PAF1, PAFAH1B3, PAK4, PALD1, PALM, PALMD, PANK1, PAPPA2, PAQR8, PARP9, PBX1,
PBX4, PBXIP1, PCBD1, PCCB, PCDH15, PCLO, PCSK4, PCYT2, PDCD5, PDE1C, PDE4A, PDE4C, PDE6C, PDE6G, PDLIM1, PDSS1, PEA15, PEX11B, PEX19, PEX6, PFDN2, PFN2, PGAM1, PGAM4, PGLYRP3,
PGM3, PGPEP1, PHF3, PHLDB2, PHTF1, PHYHIP, PHYHIPL, PIAS4, PIGC, PIK3AP1, PIK3R2, PIK3R4, PIN1, PIP5K1C, PIWIL2, PKHD1, PKLR, PLA2G12B, PLA2G4A, PLA2G7, PLAC9, PLAUR, PLD3, PLEKHA8, PLEKHA8P1,
PLEKHF1, PLEKHO1, PLIN3, PLPP2, PLS1, PLSCR1, PLSCR4, PLVAP, PLXDC2, PLXNA1, PNKP, PNMA2, PNOC, PODXL2, POGZ, POLD1, POLD2, POLE3, POLQ, POLR2E, POLR2I, POLR3C, POLR3D, POP4, POR,
POU2F2, PPA1, PPFIA3, PPIA, PPIF, PPM1J, PPP1R13L, PPP1R3C, PPP2R1A, PPP3CB, PPP3R2, PPP5C, PRAM1, PRF1, PRKACA, PRKACB, PRKAR1B, PRKCG, PRKCSH, PRKG1, PRMT6, PRPF4, PRPS1L1, PRRC2C, PRTN3,
PRX, PSAP, PSENEN, PSG1, PSG3, PSG4, PSG6, PSG7, PSG8, PSG9, PSMA2, PSMA5, PSMB4, PSMC4, PSMD4, PSMD8, PSPH, PTBP3, PTER, PTGER3, PTGFR, PTGR1, PTK2B, PTK7, PTP4A1,
PTPN22, PTPN3, PYCR1, PYHIN1, QPCTL, QRICH2, QTRT1, RAB11B, RAB13, RAB3A, RAB3D, RAB40A, RAB40AL, RAB40B, RAB6B, RAB8A, RABAC1, RABGEF1, RABGGTB, RABL3, RAC3, RAD23A, RAD23B, RADIL, RAMP3,
RAP2B, RAPGEF5, RARS2, RASA2, RASEF, RASGRP4, RASIP1, RBP3, RBP4, RCAN2, RCC1L, RCN3, REEP6, REG4, RET, RETN, RETNLB, RFC2, RFX1, RFXANK, RGL3, RGR, RGS16, RGS4, RGS9BP,
RHAG, RHO, RHOBTB2, RHOC, RHPN2, RHPN2P1, RIMS1, RIT1, RLN3, RMI1, RNF126, RNF13, RNGTT, RNPC3, ROR2, RORC, RP9, RPA3, RPL13A, RPL24, RPL38, RPL7L1, RPN1, RPP30, RPS11,
RPS16, RPS27, RPTOR, RRAS, RRP12, RRP36, RSPH6A, RTCA, RTN2, RUVBL1, RXRG, RYR1, S100A10, S100A11, S100A13, S100A16, S100A3, S100A4, S100A5, S100A6, S100A7, S100A7A, S100A7P3, S100A8, S1PR1,
S1PR2, S1PR5, SAFB, SAFB2, SAMD1, SAMD4B, SAR1A, SCN1B, SCRN1, SCYL3, SDHC, SDK1, SDK2, SEC61B, SEC61G, SELP, SEMA3A, SEMA3D, SEMA4A, SEMA6B, SEMA6C, SENP6, SEPHS1, SEPTIN7, SERPINC1,
SERTAD3, SETDB1, SF3A2, SF3B4, SFMBT2, SFTPD, SH2D4A, SH3BGRL2, SH3GL1, SH3GLB1, SHC3, SHD, SHKBP1, SIDT1, SIGLEC6, SIN3B, SIRT2, SKAP2, SLAMF6, SLAMF7, SLAMF8, SLAMF9, SLC12A8, SLC15A2, SLC16A3,
SLC16A9, SLC17A7, SLC1A5, SLC1A6, SLC25A23, SLC25A27, SLC27A1, SLC29A3, SLC31A2, SLC35D2, SLC35G2, SLC39A1, SLC39A11, SLC39A14, SLC39A3, SLC44A2, SLC5A5, SLC6A16, SLC7A10, SLC7A2, SLC7A9, SLC8A2, SLC9A9, SLIT3, SMAP1,
SMCP, SMG7, SNAP91, SNCG, SNRNP70, SNRPA, SNRPD2, SNX14, SNX27, SNX4, SNX8, SOSTDC1, SOX9, SP4, SPC24, SPHK1, SPHK2, SPIB, SPIN1, SPINT2, SPOCK2, SPPL2B, SPRR1A, SPRR4, SPTA1,
SPTLC1, SRP68, SRPRB, SRSF11, SRSF2, SSC4D, SSX2IP, ST6GALNAC2, ST6GALNAC5, STAG1, STAM, STAMBPL1, STAP2, STK11, STX17, STX1A, STX6, STXBP2, STXBP3, STXBP5L, SUCNR1, SULT2A1, SULT2B1, SUN3, SUPT3H,
SUPV3L1, SUV39H2, SV2A, SVIL, SYK, SYMPK, SYT11, SYT3, SYT6, TADA1, TAF13, TAGLN2, TAGLN3, TAL2, TAX1BP1, TBC1D17, TBC1D2, TBC1D23, TBCB, TBCC, TBX19, TBX20, TBXA2R, TCF3, TDRD7,
TENT5A, TF, TFAM, TFAP2B, TFAP2D, TGFBR1, TGFBR3, THBS3, THNSL1, THOP1, TIMM44, TIMP2, TINAG, TIPRL, TJAP1, TJP3, TLE4, TLE6, TLL2, TM4SF4, TM6SF2, TM9SF3, TMCO1, TMEM147, TMEM14A,
TMEM205, TMEM59L, TMOD1, TNC, TNFRSF10A, TNFRSF10B, TNFRSF10C, TNFRSF10D, TNFRSF21, TNFSF14, TNFSF8, TNFSF9, TNN, TNNI3K, TOMM70, TOR1AIP2, TOR3A, TPBG, TPM4, TRA2A, TREM1, TREML1, TREML2, TRERF1, TRH,
TRIM14, TRIM47, TRMT1, TRMT10C, TSEN15, TSKS, TSPAN2, TSSK6, TSTD2, TTF2, TTK, TTLL7, TUBB4A, TULP2, TUSC3, TXN, TXNIP, TYK2, U2AF1L4, U2SURP, UBA5, UBA52, UBE2D1, UBE2J1, UBE2O,
UBL5, UBQLN1, UBXN6, UCK2, UFC1, UHMK1, UHRF1, UNC13D, UNC5B, UPF1, UPK1B, UPP1, UQCRFS1, UQCRFS1P1, USE1, USF1, USH1G, USP21, USP42, UTS2R, VASP, VAV1, VCAM1, VDAC2, VEGFA,
VIM, VPS41, WARS2, WDR18, WDR5B, WHRN, WNK2, WNT2B, WWTR1, XAB2, XPO5, XRCC1, XRN1, YIF1B, YIPF2, YIPF3, YJU2, YJU2B, YKT6, YY1AP1, ZBTB32, ZBTB7A, ZBTB7B, ZDHHC16, ZDHHC2,
ZDHHC23, ZDHHC4, ZFAND4, ZFP36, ZFP37, ZMIZ1, ZNF107, ZNF169, ZNF208, ZNF25, ZNF266, ZNF317, ZNF32, ZNF326, ZNF365, ZNF382, ZNF488, ZNF561, ZNF562, ZNF653, ZNF670, ZNF687, ZNF729, ZNF880, ZNF91,
ZNF99, ZNRF2, ZPBP, ZWINT, ZXDC

Gene list: PMC4028079-12864 2013 7037 MOESM2 ESM.xlsx-GWAS-GWE-GWL analysis-GWE-GWL MASTL
Study: PMC4028079
